Gene set: obstructive lung disease
Species: Homo sapiens
Database: Harmonizome dataset HPO Gene-Disease Associations
Link: http://compbio.charite.de/hpoweb/showterm?id=HP:0006536
Set type: phenotype
Association: gene-phenotype associations by mapping disease genes to disease phenotypes
Measurement: association by data aggregation

Genes (22):
CYBA, NCF2, NCF1, WAS, GLA, DNAAF4, CTLA4, PRTN3, ARVCF, PTPN22, UFD1, COMT, MMP1, HIRA, GP1BB, CYBB, WIPF1, NCF4, TBX1, DNASE1L3, HLA-DPB1, SERPINA1
